Top 500 down genes for COVID-19 severe disease in human NK cells from GSE165461
Homo sapiens, Enrichr library COVID-19 Related Gene Sets 2021

Study: GSE165461
Set type: gene sets from coronavirus studies: infection signatures, host interactors and screen hits
Resource: https://maayanlab.cloud/covid19/

Genes (485):
AASS, ABCB10, ABHD18, ACAD9, ACTR5, ADGRG5, ADGRL1, ADRB2, AFG2A, AGFG2, AGO3, AGTRAP, AHNAK, ALG8, ANGPT2, ANKRD46, ANKS3, ANXA2R, AOAH, AP3S2, AP5M1, ARAP3, ARFIP1, ARHGAP12, ARHGAP18,
ARHGAP19, ARHGAP25, ARHGAP33, ARL4A, ARSA, ARSG, ASCL2, ASH2L, ATG5, ATOSB, ATP10A, ATP10D, ATP6V1D, ATP9B, ATPAF1, B2M, B3GALT4, BATF, BBS2, BCAS3, BCAS4, BCLAF3, BIN2, BRAP, CACNA2D2,
CALCOCO2, CAMK2G, CARF, CARNMT1, CARNS1, CASK, CASP3, CCDC117, CCDC127, CCDC136, CCDC39, CCDC7, CCDC77, CCR7, CD300A, CD300LB, CD320, CD53, CDIPT, CDK2AP1, CDK2AP2, CENPH, CFAP298, CHCHD1, CHCHD4,
CHCHD5, CHMP5, CISD1, CLEC16A, CMKLR1, CMSS1, CNDP2, CNTROB, COA5, COLGALT2, COMMD1, COMTD1, COQ8A, CPSF2, CREBZF, CRTAP, CRYZ, CSAD, CSTB, CSTF3, CTNNBIP1, CUTC, CX3CR1, CXCR2, CYP4V2,
DCAF12, DCAF7, DCK, DCTD, DCTN2, DCTPP1, DDX60, DECR1, DERA, DESI1, DGKK, DNAJA3, DNAJC19, DNAL4, DNASE1, DOK6, DPAGT1, DPH2, DPY19L1, DPY19L3, DROSHA, DTNBP1, DTYMK, DYNLL1, ECI1,
EEA1, EHBP1L1, EIF2B4, EIPR1, EMG1, ENOX2, ENTREP3, ERV3-1, ESRP2, EXOSC2, FAM111A, FAM168A, FAM229A, FAM43A, FAM78A, FARS2, FCHO1, FCMR, FCRL3, FCSK, FEM1B, FEZ1, FIG4, FLI1, FMNL3,
FRA10AC1, FYCO1, GABARAPL2, GALNT7, GANC, GATD1, GBE1, GCLM, GCNA, GFOD2, GGPS1, GIMAP1, GIMAP4, GIMAP6, GIMAP7, GIMAP8, GLRX, GLRX2, GMPPA, GNAL, GNLY, GOPC, GPD2, GPKOW, GPR108,
GPR22, GPSM2, GRAP2, GSTO1, GTF2A1, GYS1, HACE1, HDAC6, HEATR5A, HEMK1, HERC4, HEXB, HIF1AN, HIGD1A, HPF1, HSPA1L, HVCN1, IDH1, IDH3A, IFNAR2, IKZF2, IL12RB2, IL18, INIP, INKA2,
INTS9, IPMK, ITGA6, ITPRIPL1, JAKMIP2, JPT2, JRK, JRKL, JUN, KCTD7, KDELR2, KIAA0586, KIFC3, KIZ, KLHDC3, KLHL42, KLRD1, KLRG1, KNTC1, LAIR1, LAMTOR2, LARP4B, LARS1, LCP1, LDAH,
LETMD1, LILRB1, LIMA1, LIX1L, LPXN, LRIF1, LRRC8D, LSM10, LSM2, LTBP3, LY9, M6PR, MAGEH1, MAML3, MAP2K1, MAP2K5, MAP2K6, MCM3, MEF2C, MEMO1, MEN1, METAP1, METTL2A, METTL2B, MFNG,
MGMT, MGST3, MICU1, MKNK1, MLH3, MMAB, MOSMO, MPEG1, MPV17, MRPL30, MRPS6, MRS2, MS4A1, MSANTD2, MTAP, MTCH2, MTFR1L, MTG1, MTHFD2L, MTIF3, MTMR2, MTRES1, MTRF1L, MVB12A, MYO1E,
MYPOP, NAALADL1, NAGLU, NCOA5, NCR1, NDUFA13, NDUFB6, NFIA, NIPA2, NLRP7, NME6, NMRAL1, NOCT, NPRL2, NQO2, NR3C2, NRM, NSG1, NT5C2, NTPCR, NUMB, OARD1, OAT, OGG1, OSBPL3,
OTUD1, P2RX7, PALLD, PANK4, PCCB, PCMTD2, PCNX2, PDE6D, PDGFRB, PDSS2, PDZD4, PGAM5, PIGB, PIGG, PIN4, PKNOX1, PLEKHG3, PLEKHO2, PLPBP, PNKD, PNPT1, POC5, POLR2D, POLR3K, POU5F2,
PPBP, PPP1R13B, PPP1R18, PPP1R21, PPP2R3C, PRAG1, PRF1, PRR5, PRR5L, PSEN1, PSMB5, PTER, PUS10, PWWP3A, PXMP4, PYCR2, PYROXD2, QDPR, RAB10, RAB11FIP5, RABL2B, RAD52, RASSF4, RBCK1, RBM41,
RCC1L, REXO2, RFNG, RFX3, RGS14, RGS19, RHOC, RIGI, RIPOR2, RNF5, ROCK2, RPS6KA1, RRP36, RRS1, RSAD1, RSBN1L, RSPRY1, RTL6, RTN3, RUFY2, S1PR4, SAYSD1, SCOC, SCYL3, SDR42E2,
SH2D3C, SIAH1, SIGMAR1, SIKE1, SIM2, SLC12A9, SLC14A1, SLC24A1, SLC25A11, SLC25A20, SLC25A46, SLC30A9, SLC35B2, SLC35E3, SLC38A9, SLC4A4, SLC4A8, SLC5A3, SLF2, SLFN12L, SMARCAD1, SMIM14, SMIM8, SOS1, SPECC1,
SPIN1, SPIN4, SPN, SPTSSA, SSBP2, SSR3, ST6GAL1, ST6GALNAC4, STAMBP, STARD3NL, STING1, STN1, SUMF1, SYNE1, SYNJ2BP, TASOR, TATDN1, TCEANC2, TCF3, TESPA1, TEX261, THAP6, THEM6, TIGIT, TMEM101,
TMEM107, TMEM129, TMEM229B, TMEM250, TMEM266, TMEM71, TMT1A, TNFAIP8, TRAF3IP3, TRAPPC12, TRIM35, TRIM66, TRIP11, TRIT1, TRMT1L, TRPV2, TTC16, TTC22, TTC39B, TUBD1, TUT1, UBE2G1, UBE2V2, UBL4A, UHRF1,
USP40, UTY, VAMP1, VAMP4, VASH1, VAT1, VCF2, VCL, VMA21, VPS37A, WDPCP, XPNPEP1, XPOT, XTBD1, ZCWPW1, ZDHHC13, ZDHHC21, ZFP14, ZFP30, ZFP90, ZMAT1, ZNF182, ZNF25, ZNF266, ZNF319,
ZNF354B, ZNF439, ZNF440, ZNF441, ZNF445, ZNF680, ZNF692, ZNF75D, ZNF792, ZNF808
